# carcinoma, squamous cell; esophageal neoplasms; lymphatic metastasis; thoracic neoplasms

Organism: Homo sapiens
Source: Harmonizome dataset GAD Gene-Disease Associations
Set type: disease
Association: gene-disease associations curated from genetic association studies
Measurement: genetic association by data aggregation from genome-wide association and other genetic association studies

disease cluster belonging to disease group cancer (Genetic Association Database)

Genes (13):
- TNF (tumor necrosis factor)
- CRP (C-reactive protein)
- LTA (lymphotoxin alpha)
- IL1RN (interleukin 1 receptor antagonist)
- IFNG (interferon gamma)
- IL10 (interleukin 10)
- IL1B (interleukin 1 beta)
- IL4 (interleukin 4)
- IL6 (interleukin 6)
- IL12B (interleukin 12B)
- IL2 (interleukin 2)
- TGFB1 (transforming growth factor beta 1)
- IL6R (interleukin 6 receptor)
